3-O-Sulfogalactosylceramide (d18:1/18:1(9Z))
Homo sapiens, Harmonizome dataset HMDB Metabolites of Enzymes

Link: http://www.hmdb.ca/metabolites/HMDB12317
Set type: metabolite
Association: protein-metabolite associations by manual literature curation
Measurement: association by literature curation

Genes (60):
- ASAH1 (N-acylsphingosine amidohydrolase 1)
- CPTP (ceramide-1-phosphate transfer protein)
- B3GALT5 (beta-1,3-galactosyltransferase 5)
- KLRB1 (killer cell lectin like receptor B1)
- A4GALT (alpha 1,4-galactosyltransferase (P1PK blood group))
- PIGG (phosphatidylinositol glycan anchor biosynthesis class G (EMM blood group))
- ENPP7 (ectonucleotide pyrophosphatase/phosphodiesterase 7)
- PIGL (phosphatidylinositol glycan anchor biosynthesis class L)
- PIGU (phosphatidylinositol glycan anchor biosynthesis class U)
- GBGT1 (globoside alpha-1,3-N-acetylgalactosaminyltransferase 1 (FORS blood group))
- B4GALT6 (beta-1,4-galactosyltransferase 6)
- PIGS (phosphatidylinositol glycan anchor biosynthesis class S)
- PIGW (phosphatidylinositol glycan anchor biosynthesis class W)
- PIGT (phosphatidylinositol glycan anchor biosynthesis class T)
- NPC2 (NPC intracellular cholesterol transporter 2)
- PIGY (phosphatidylinositol glycan anchor biosynthesis class Y)
- UGCG (UDP-glucose ceramide glucosyltransferase)
- GAL3ST1 (galactose-3-O-sulfotransferase 1)
- PIGZ (phosphatidylinositol glycan anchor biosynthesis class Z (Gwada blood group))
- ACER1 (alkaline ceramidase 1)
- GLTPD2 (glycolipid transfer protein domain containing 2)
- CERS1 (ceramide synthase 1)
- PIGN (phosphatidylinositol glycan anchor biosynthesis class N)
- GALC (galactosylceramidase)
- GM2A (ganglioside GM2 activator)
- GBA2 (glucosylceramidase beta 2)
- PIGM (phosphatidylinositol glycan anchor biosynthesis class M)
- LBP (lipopolysaccharide binding protein)
- GBA1 (glucosylceramidase beta 1)
- PIGQ (phosphatidylinositol glycan anchor biosynthesis class Q)
- CD1B (CD1b molecule)
- SMPD3 (sphingomyelin phosphodiesterase 3)
- CD1E (CD1e molecule)
- ABCA7 (ATP binding cassette subfamily A member 7)
- PIGB (phosphatidylinositol glycan anchor biosynthesis class B)
- PIGH (phosphatidylinositol glycan anchor biosynthesis class H)
- CERT1 (ceramide transporter 1)
- ASAH2 (N-acylsphingosine amidohydrolase 2)
- SMPD4 (sphingomyelin phosphodiesterase 4)
- PIGA (phosphatidylinositol glycan anchor biosynthesis class A)
- ACER2 (alkaline ceramidase 2)
- PIGP (phosphatidylinositol glycan anchor biosynthesis class P)
- PIGF (phosphatidylinositol glycan anchor biosynthesis class F)
- PLEKHA8 (pleckstrin homology domain containing A8)
- GLTP (glycolipid transfer protein)
- CD1D (CD1d molecule)
- PIGO (phosphatidylinositol glycan anchor biosynthesis class O)
- PIGX (phosphatidylinositol glycan anchor biosynthesis class X)
- CERS5 (ceramide synthase 5)
- CD1A (CD1a molecule)
- ASAH2B (N-acylsphingosine amidohydrolase 2B)
- PLEKHA8P1 (pleckstrin homology domain containing A8 pseudogene 1)
- PIGK (phosphatidylinositol glycan anchor biosynthesis class K)
- PIGV (phosphatidylinositol glycan anchor biosynthesis class V)
- SMPD1 (sphingomyelin phosphodiesterase 1)
- CD1C (CD1c molecule)
- SMPD2 (sphingomyelin phosphodiesterase 2)
- PIGC (phosphatidylinositol glycan anchor biosynthesis class C)
- GPAA1 (glycosylphosphatidylinositol anchor attachment 1)
- B3GNT5 (UDP-GlcNAc:betaGal beta-1,3-N-acetylglucosaminyltransferase 5)
